Organism: Caenorhabditis elegans
Source: Alliance of Genome Resources curated wild-type expression

Genes expressed here (8):
- aff-1 (Cell fusion protein aff-1): (Nematoda Life Stage, in situ reporter) PMID:17488621
- ceh-63 (Homeobox protein ceh-63): (Nematoda Life Stage, in situ reporter) PMID:22207033
- ina-1 (Integrin alpha ina-1): (L4-adult lethargus Ce, in situ reporter) PMID:32550338
- itr-1 (Inositol 1,4,5-trisphosphate receptor itr-1): (Nematoda Life Stage, in situ reporter) PMID:10499793
- pes-8 (Patterned Expression Site): (Nematoda Life Stage, in situ reporter) PMID:8364222
- sca-1 (Calcium-transporting ATPase): (Nematoda Life Stage, in situ reporter) PMID:11559701
- ser-2 (G-protein coupled receptors family 1 profile domain-containing protein;Tyramine receptor Ser-2): (Nematoda Life Stage, in situ reporter) PMID:15569254
- Y18D10A.23 (Amino acid transporter transmembrane domain-containing protein): (Nematoda Life Stage, in situ reporter) PMID:11997343

Structure: ut2
uterine toroidal epithelial cell.
Identifier: WBbt:0006786
Parent terms: is a uterine toroidal epithelial cell
Child terms with annotated genes: ut2 anterior (1)
